Organism: Homo sapiens
Source: Harmonizome dataset TISSUES Curated Tissue Protein Expression Evidence Scores
Set type: tissue
Association: protein-tissue associations by integrating evidence from manual literature curation
Measurement: association by literature curation

Genes (97):
AHNAK2, AIF1, AMOTL2, APH1A, APH1B, APOBEC3H, APRT, ASCC1, ATG16L2, ATP6V0A2, BCL2L13, BLTP2, C19orf47, CAPN2, CCL2, CD14, CD164, CD44, CDK13, CDK15, CENPU, CHRDL1, CLU, CNTNAP3B, CSNK1G3,
CXCL11, CXCR3, DDX56, DNM2, DPP9, EEF2K, FAHD1, FAM234A, FGF9, FRMD5, GAPDH, GLIPR1, HECTD4, HIF1A, HNRNPA2B1, HOOK3, HYOU1, IKBKG, KCNMA1, KIAA1549L, KIF13A, LRRN2, MACIR, MAP4K4, MTDH,
NBL1, NDUFB9, NEMF, NLRP11, NOS2, NUDT6, NXPE3, PATL1, PDCD4, PGM1, PHF20, PKM, POU5F1B, PRKAG1, PRRG1, RFX4, RIN1, RNF13, RSPO4, SACS, SDF2, SGK1, SLC46A1, SNAP47, SPRED1,
SPRED2, TMED1, TMEM102, TNC, TNFRSF19, TP53, TRIM29, TRIM34, TRIM47, TRIM6, TRIM6-TRIM34, TTC41P, TXNRD1, UBAC1, UBE2F, VCAN, VCP, VEGFC, VTI1B, WDR62, ZGRF1, ZNF660

Gene set: astroglial cell
Neuroglia tissue made up of astrocytes. (BRENDA Tissue and Enzyme Source Ontology, BTO_0002609)
